Organism: Xenopus tropicalis
Source: Gene Ontology annotations
Aspect: molecular function
Evidence codes: IBA biological aspect of ancestor; IEA electronic annotation

Genes annotated directly (1):
- gamt: enables, IEA; IBA

GO term: guanidinoacetate N-methyltransferase activity
Catalysis of the reaction: S-adenosyl-L-methionine + guanidinoacetate = S-adenosyl-L-homocysteine + creatine + H+.
Identifier: GO:0030731
Parent terms: is a S-adenosylmethionine-dependent methyltransferase activity
